GUCYC2 Signaling
Homo sapiens, Enrichr library Elsevier Pathway Collection

Set type: genes taking part in a curated pathway
Resource: http://www.transgene.ru/disease-pathways/

Genes (14):
AKT1, CTNNB1, GUCA2A, GUCA2B, GUCY2C, MDM2, PDE3A, PDE5A, PDPK1, PPARGC1A, PRKG1, PRKG2, PTEN, TP53
